# NAD+ diphosphatase activity

Organism: Sus scrofa
Source: Gene Ontology annotations
Aspect: molecular function
Evidence codes: IBA biological aspect of ancestor; IEA electronic annotation

Catalysis of the reaction: NAD+ + H2O = AMP + NMN.

Genes annotated directly (3):
- ENPP5 (ectonucleotide pyrophosphatase/phosphodiesterase family member 5): enables, IBA; IEA
- SELENOO (selenoprotein O): enables, IEA
- NUDT12 (nudix hydrolase 12): enables, IEA

Identifier: GO:0000210
Synonyms: NAD(+) pyrophosphatase activity; NAD+ phosphohydrolase activity; NAD+ pyrophosphatase activity
Parent terms: is a dinucleotide phosphatase activity
